Organism: Homo sapiens
Source: Harmonizome dataset TargetScan Predicted Nonconserved microRNA Targets
Set type: microRNA
Association: target gene-microRNA associations predicted using nonconserved miRNA seed sequences
Measurement: association by computational motif search

Genes (145):
PRMT2, APOC4, KLHL29, GMEB2, TUSC1, SWI5, FEZ1, OTUD6A, NFATC2IP, TMEM200B, SPTLC3, SST, BUD13, MMD2, CFAP90, HSD17B7, CYP4F11, ITGAL, TMEM37, RTL8A, GGA3, ZNF292, DDX55, ANKRD16, PBLD,
RRP15, TXNRD3, KLHDC8A, IMMT, FAHD1, MNX1, RTL8C, SEPTIN9, NAV2, TMX3, JAM3, INCENP, SUSD2, CAMK1D, WNT5B, ANKRD22, SDC4, GATA3, NDOR1, CCAR2, ZCCHC24, SLC29A3, MCAM, CHM, RBM3,
NANOG, SH3GLB2, LEP, NANOS2, NINL, VSTM2L, HECTD1, PKN3, SLFN5, ZNF407, DVL1, ANKRD13C, FBXO27, PXMP2, TIGD6, TOMM40, MN1, KHK, UNC5CL, NHSL1, SLC12A3, RTL8B, PARD3B, STARD13, NHLH2,
PCSK5, SCN4B, GALR1, DNAJC16, ZNF273, CCNJL, SERTAD4, POU2F2, SIM2, FAXDC2, NKX2-3, MKX, ING5, SPPL3, PTAR1, WDR7, SCD5, SLC22A23, SNX18, FBLIM1, ADM, DR1, EXTL3, EGLN3, TMEM245,
SLC25A15, ROM1, GSE1, SPATA13, INSIG1, ICOSLG, CCNO, ATP1A2, ZNF317, WIPI2, FBXO24, SPTBN1, PRDM12, SGK3, C8orf44-SGK3, WDR45B, PRND, FBXO40, MSRB2, ZFP41, TBC1D9, ZNF653, RDH13, OLIG1, ATG13,
BTBD6, TCF19, SDCBP, IRX2-DT, PRICKLE1, KANK2, HYI, ADPRS, SRP19, DDOST, CD2BP2, CIC, OPRL1, ZNF716, KLF6, ZNF791, CIAO2A, ZNF776, SNRNP48, CRISPLD2

Gene set: hsa-miR-720
Link: http://www.targetscan.org/cgi-bin/targetscan/vert_70/targetscan.cgi?mirg=hsa-miR-720
